XMD15-27
Homo sapiens, KEA3, KinomeScan library

Content: kinases bound by a drug in KINOMEscan assays

Kinases bound (117):
MKNK1, BMP2K, ULK3, CAMK2G, RPS6KA1, STK16, ROS1, CAMK2B, KKCC1, DCLK1, PIP5K1C, PTK2B, CLK1, LTK, MP2K4, ABL1, TSSK1B, DAPK2, MK11, AAK1, FGFR4, MAPK10, ALK, KCC2D, HIPK2,
COQ8B, CDK4, KPCI, RIOK1, DCLK2, MAPK7, CAMK1, KC1G1, PI42C, FLT3, DCLK3, ULK2, MAST1, TNK1, CAMK1D, CAMK2A, MAP3K15, RPS6KA4, CLK3, ROCK1, HIPK1, CLK2, PLK4, DAPK1, KPCD1,
IRAK1, MATK, DMPK, TAOK3, MAP4K4, PHKG1, RPS6KA3, DYRK2, MYLK, EGFR, CSNK2A1, FGFR1, OSR1, CIT, HIPK3, GAK, PHKG2, CAMKK2, ZAP70, CAMK1G, ROCK2, SNRK, KC1G2, FRK, DYRK1B,
TAOK1, PI4KB, MINK1, MK14, PIP4K2B, FGFR2, MKNK2, CSNK1G3, CHEK2, MYO3A, COQ8A, LRRK2, PLK1, CDK7, MAPKAPK5, DAPK3, MAPK8, TAOK2, HIPK4, CLK4, MK09, STK39, SLK, TTK, CSNK2A2,
CILK1, NUAK2, RPS6KA5, DSTYK, ULK1, PAK6, DYRK1A, RPS6KA2, TNIK, PLK3, ERN1, HUNK, TRPM6, RPS6KA6, STK33, PIP5K1A, MAP4K2
